microRNA set: renal protein absorption (GO:0097017)
Species: Mus musculus
Database: miEAA, GO Annotations indirect mature

microRNAs (1):
mmu-miR-124-3p
